Hyperlipoproteinemia type 3
Homo sapiens, Enrichr library Rare Diseases GeneRIF ARCHS4 Predictions

Set type: genes associated with a disease
Resource: https://www.ncbi.nlm.nih.gov/gene/about-generif

Genes (200):
MST1, C4A, AKR1C4, GJB1, OTC, FGB, ACOT12, APOC1, SEMA4G, SLCO2B1, AMBP, TMPRSS6, HGD, SERPINA1, MST1P2, SERPINF2, PLG, CYP4A11, APCS, C4B, F7, C1S, C5, C8B, ARG1,
CYP4F12, PLA2G12B, TMBIM1, CYP2C9, CYP4F2, HPR, NAT2, HSD17B6, ALDH4A1, ADH6, PCK2, AGT, SERPINA7, HPN, INHBC, ABCG5, GBP7, APOA5, PROC, HAO1, SERPINA11, ASGR2, UGT2B10, ANGPTL3, ASGR1,
NR1H4, SLC22A7, RBP4, ABCB11, AHSG, HYAL1, SLCO1B1, FGA, PAH, ADH1C, GLYAT, C2, SERPIND1, SLC22A1, CYP2E1, APOC4-APOC2, HAO2, CFI, MTND4P20, NUCB1, F9, AGXT, C6, C8A, SDS,
EPHX1, FMO5, CFB, AADAC, SERPINA4, GPT, UGT1A4, CES1, MAOB, HPD, TMEM176A, AFM, APOA2, CYP27A1, ORM2, UROC1, HPX, FGG, A1CF, CFHR1, AGXT2, FMO3, POR, H6PD, ITIH3,
ACAA1, ADH1A, BAAT, FGL1, CREB3L3, GYS2, APOC2, PLGLB2, ITIH4, FTCD, DPYS, SLC38A3, C3, G6PC1, CYP2C18, ENTPD5, C9, MTTP, ACSM2A, C3P1, SLC10A1, MLXIPL, CPB2, HRG, CFHR4,
OAF, CFHR2, CYP2C8, SLC25A47, SLC28A1, NR1I2, ACSM5, ABCG8, ACSM2B, PON1, F5, ANG, CFH, ALB, C4BPA, MASP2, CFHR3, TMEM37, TF, GLYCTK, SELENOP, KHK, MAT1A, F2, AOX1,
RP5-966M1.6, PCK1, CYP2A6, SEC16B, APOC3, ALDH2, SERPINC1, VTN, ITIH2, F11, ACOX2, TDO2, UGT2B7, A2M, RBP5, SERPING1, APOH, MBL2, SLC2A2, PRODH2, TMT1A, UGT2B4, CYP4A22, ASL, PC,
F12, SULT2A1, MTARC2, ADH4, RP4-608O15.3, KNG1, CYP2J2, F13B, ABCC6, CFHR5, CYP8B1, HNF4A, HP, HGFAC, SERPINA5, CYP2D6, SAA4, ORM1, TAT, ABCB4, ADH1B, ITIH1, TM4SF5, BHMT2, SLC39A14
